# rno-miR-674-3p

Organism: Rattus norvegicus
Source: miRDB v6.0
Method: targets predicted by MirTarget, scored from 50 to 100; a score above 80 is most likely real

Predicted targets, score 80 to 90 (32):
Pja2, Commd10, Larp4b, Mon2, Map3k12, Kcnj6, Cxxc4, Cdc42se2, Nxpe3, Klhdc3, Scg2, Abhd13, Ptbp1, Tcf4, Cks2, Med14, Prkca, Drg1, Tut4, Afdn, Cdh2, Med10, Eif4enif1, Gusb, Itgb5,
Pnisr, Sall3, Rtf1, Cdkn2aip, Adamtsl3, Arfip1, Rap1gds1

Predicted targets, score 90 to 100 (13):
Ago1, Alkbh4, Bcl6, Gxylt1, Mob4, Pck1, Poldip3, Siral1, Spire1, Ubp1, Wdr6, Ythdf1, Zranb2
